# infantile cerebellar-retinal degeneration

Organism: Xenopus tropicalis
Source: Alliance of Genome Resources disease annotations
Evidence codes: IEA electronic annotation

A neurodegenerative disease that is characterized by onset between ages 2 and 6 months of truncal hypotonia, athetosis, seizures, and ophthalmologic abnormalities, particularly optic atrophy and retinal degeneration.

Associated genes (1):
- aco2 (aconitase 2): implicated via orthology, IEA based on ACO2 (Hsa), mAcon1 (Dme)

Identifier: DOID:0050883
Synonyms: ICRD
Parent terms: is a autosomal recessive disease; is a optic atrophy; is a retinal degeneration; is a Psychomotor Disorders; is a Athetosis; is a primary cerebellar degeneration
